Organism: Homo sapiens
Source: Harmonizome dataset GO Biological Process Annotations 2025
Set type: biological process
Association: gene-biological process associations from curated gene annotations
Measurement: association by literature curation

Genes (23):
ACP4, DUSP12, DUSP18, DUSP21, DUSP3, DUSP5, DUSP6, DUSP7, NHLRC1, PTPN1, PTPN11, PTPN12, PTPN13, PTPN2, PTPN6, PTPN9, PTPRF, PTPRJ, PTPRS, PTPRT, PTPRU, PTPRZ1, TNS2

Gene list: peptidyl-tyrosine dephosphorylation
The removal of phosphoric residues from peptidyl-O-phospho-tyrosine to form peptidyl-tyrosine. (Gene Ontology, GO_0035335)
Link: http://amigo.geneontology.org/amigo/term/GO:0035335
